Organism: Macaca mulatta
Source: Gene Ontology annotations
Aspect: biological process
Evidence codes: IBA biological aspect of ancestor; IEA electronic annotation

Genes annotated directly (5):
- ABLIM2 (actin binding LIM protein family member 2): involved in, IBA
- ARHGEF6 (Rac/Cdc42 guanine nucleotide exchange factor 6): involved in, IBA; IEA
- CYFIP1 (cytoplasmic FMR1 interacting protein 1): involved in, IBA
- ARHGEF7 (Rho guanine nucleotide exchange factor 7): involved in, IBA; IEA
- DMTN (dematin actin binding protein): involved in, IBA

Genes annotated directly: involved in, IEA; IBA (4):
ABLIM1, ABLIM3, PARVB, SPATA13

Genes annotated directly: involved in, IEA (10):
- ARHGEF4 (Rho guanine nucleotide exchange factor 4)
- CARMIL1 (capping protein regulator and myosin 1 linker 1)
- CCDC88A (coiled-coil domain containing 88A)
- CDH13 (cadherin 13)
- GOLPH3 (golgi phosphoprotein 3)
- KIT (KIT proto-oncogene, receptor tyrosine kinase)
- PTPRO (protein tyrosine phosphatase receptor type O)
- RHOD (ras homolog family member D)
- S1PR1 (sphingosine-1-phosphate receptor 1)
- WHAMM (WASP homolog associated with actin, golgi membranes and microtubules)

GO term: lamellipodium assembly
Formation of a lamellipodium, a thin sheetlike extension of the surface of a migrating cell.
Identifier: GO:0030032
Synonyms: lamellipodium biosynthesis; lamellipodium formation
Parent terms: is a lamellipodium organization; is a plasma membrane bounded cell projection assembly
